Organism: Homo sapiens
Source: Human Phenotype Ontology gene annotations

Genes with this phenotype in their diseases (4):
- DHH (desert hedgehog signaling molecule): 46,XY gonadal dysgenesis-motor and sensory neuropathy syndrome (ORPHA:168563, very frequent)
- DHX37 (DEAH-box helicase 37): 46,XY sex reversal 11 (OMIM:273250, 7/9)
- SRY (sex determining region Y): 46,XY sex reversal 1 (OMIM:400044, 1/1)
- WT1 (WT1 transcription factor): Frasier syndrome (ORPHA:347, very frequent)

Phenotype: Gonadal dysgenesis with female appearance, male
Unusual gonadal development in a person with a 46,XY male karyotype, leading to a more female sex differentiation.
Identifier: HP:0008723
Parent terms: is a Gonadal dysgenesis
